GO term: UFM1 activating enzyme activity
Species: Xenopus tropicalis
Database: Gene Ontology annotations
Description: Catalysis of the activation of the small ubiquitin-related modifier UFM1, through the formation of an ATP-dependent high-energy thiolester bond.
Identifier: GO:0071566
Parent terms: is a ubiquitin-like modifier activating enzyme activity
Aspect: molecular function
Evidence codes: IBA biological aspect of ancestor; ISS sequence or structural similarity

Genes annotated directly (1):
- uba5 (ubiquitin like modifier activating enzyme 5): enables, ISS; IBA
